# developmental and epileptic encephalopathy 45

Organism: Homo sapiens
Source: Rat Genome Database disease ontology annotations
Evidence codes: IAGP association of genotype and phenotype

A developmental and epileptic encephalopathy characterized by onset in the first year of life of seizures, global developmental delay, severely impaired intellectual development, hypotonia, and other persistent neurologic deficits that has material basis in heterozygous mutation in the GABRB1 gene on chromosome 4p13.

Genes annotated directly (1):
- GABRB1 (gamma-aminobutyric acid type A receptor subunit beta1): IAGP from ClinVar; IAGP from OMIM; IAGP from ClinVar PMID:17576681; 2 more

Identifier: DOID:0080428
Synonyms: DEE45; early infantile epileptic encephalopathy 45; EIEE45
Parent terms: is a early infantile epileptic encephalopathy; is a autosomal dominant disease; is a developmental and epileptic encephalopathy
